Organism: Homo sapiens
Source: Enrichr library Enrichr Submissions TF-Gene Coocurrence
Set type: genes that most often occur with a transcription factor in gene lists submitted by users
Resource: http://amp.pharm.mssm.edu/Enrichr

Genes (299):
SFPQ, RUVBL1, RPLP0, HEATR1, HOOK2, CCDC86, NONO, GTF2E2, TPM1, SLC5A6, NOLC1, IMPDH2, CENPE, SPTAN1, HMOX1, GTPBP4, EIF3D, PDPK1, RPL8, HMGA1, PSMD2, KHSRP, NUSAP1, DMTF1, IER3,
SMC4, FKBP4, MTHFD2, SRRT, HNRNPD, TUBA1B, STUB1, RPL12, RRS1, RPL13, WDR74, HOOK1, NUP93, HADH, CCND1, STMN1, PABPC1, FOS, RPS2, RPS9, SNRNP70, NUP85, CHERP, EGR1, SHC1,
DNAJB6, RGS2, MRPL12, U2AF2, EBNA1BP2, PSMB10, GARS1, GRN, MAPKAPK3, TOP2A, PXDN, TFDP1, EZH2, RUVBL2, RRM2, MLEC, BHLHE40, COPS6, ALDOA, RPL18, CDC25A, MCM3, H2AZ2, MCM4, GMNN,
AURKB, S100A4, TRIB3, RPL3, NUDC, EIF3B, INSIG1, CSRP1, HSPB1, PABPN1, ITM2C, MRPS12, CHEK1, EEF1D, SRSF7, SMC1A, ZFP36, PHGDH, MCM5, SRSF6, CDK4, RPS6, PNP, RBM14, CTDSP2,
PRMT1, ACTB, EEF2, DNPEP, CCNB1, AKAP8, EIF4A1, COASY, MYBL2, HNRNPA1, RPL4, KPNB1, SUPV3L1, RRP1B, GNAI2, RPS5, PARP1, EPRS1, MAP4K4, TRIM28, NT5DC2, DNMT1, PTPRF, EIF5, DDR2,
HSPA9, GADD45A, UTP14A, DDX42, EIF4A3, SRSF1, CPSF1, MAT2A, EXOSC4, YBX1, RPA1, CHEK2, MRPL41, SRSF3, NCOA3, CEBPD, G3BP1, NVL, POLR1C, RPS11, CCNA2, TXNRD1, PDLIM1, EIF4G1, POLR1B,
SRSF11, CIRBP, FANCA, SMNDC1, NAT10, RANBP1, RPA3, VAT1, CTTN, HNRNPM, LAP3, POLR2I, PTPN1, VPS28, HSPD1, MYC, RFC4, CCNE2, DDIT4, SF3A3, DDOST, MRPS2, JUN, FHL2, RACK1,
SLC75A1, PPIE, HNRNPAB, TMEM97, RANGAP1, TCERG1, AURKA, NCAPD2, RAN, HES1, LRIG1, TRAF3, CRELD2, AARS1, RPIA, XPO1, RPS3, DKC1, PA2G4, EIF3G, PCNA, MRTO4, CCT2, MLF2, RPL10A,
ODC1, DDX39A, DNAJB1, VARS1, MSH6, NUP62, RFC2, MCM6, HMG20B, CTPS1, FEN1, NUCLEOLIN, FBL, STAT1, BZW2, HSPA4, POLR2D, ABCF1, NOP2, NOL6, KIF20A, TXLNA, HSPA1A, MIF, SPEN,
GRWD1, TUBB, ILF2, PRNP, TIMELESS, CDC45, TOMM40, ASNS, CAD, SSRP1, PLK1, H2AZ1, NASP, SNRPB, DHX15, CDK1, RNPS1, CDKN1A, CDC20, NOP56, CCT3, VDAC1, MCM2, LMNB1, NOP16,
DDX21, TYMS, GNAS, FUS, DNAJA3, RAE1, PTBP1, DDR1, RFC5, HMGB2, HNRNPU, HSPA8, HNRNPA2B1, RPS15, SNRPD2, TFRC, CDK2, PHB2, MRPS7, CSNK1A1, NOP58, POLR1G, AKAP8L, RRP12, BIRC5,
HNRNPK, LMNA, ILF3, PKN1, SRSF2, PKM, RPL7A, MTA1, GNL3, GAPDH, HSP90AB1, POLR2H, RAD9A, MCM7, PUF60, RPS10, SOAT2, POLD2, RRP9, RPS19, PRPF19, CDC25B, CYCS, ALYREF

Set: CPSF4
